palmitic acid biosynthetic process
Candida dubliniensis CD36, Gene Ontology annotations

The chemical reactions and pathways resulting in the formation of palmitic acid.

Identifier: GO:1900535
Parent terms: is a long-chain fatty acid biosynthetic process
Aspect: biological process
Evidence codes: IEA electronic annotation

Genes annotated directly (1):
- FAS2 (trifunctional fatty acid synthase subunit): acts upstream of or within, IEA
